mental retardation
Homo sapiens, Harmonizome dataset GAD Gene-Disease Associations

Set type: disease
Association: gene-disease associations curated from genetic association studies
Measurement: genetic association by data aggregation from genome-wide association and other genetic association studies

Genes (15):
MAOA, BDNF, SYNGAP1, DMD, MTHFR, SLC6A4, NLGN4X, OPHN1, TP53, COMT, DIO2, CBS, RAC1, FKRP, FMR1
